Set: PMC6405761-41598 2019 39473 MOESM3 ESM.xlsx-U251 N5 2FC Up-Gene Name
Species: Homo sapiens
Database: Enrichr library Rummagene signatures
Study: PMC6405761
Set type: gene sets mined from supplementary tables of open-access papers
Resource: https://rummagene.com/

Labelled up (529):
A4GALT, ABCA1, ABCA3, ABI3BP, ABLIM3, ABTB1, ACE, ACOT11, ACP5, ACSL5, ADA, ADAMTS10, ADAMTS6, ADORA1, AHNAK2, AKR1C1, AKR1C2, AKR1C3, AKR1C4, ALDH1A2, ALDH3A1, ALK, ALX4, ANG, ANGPTL4,
ANK2, ANKRD34A, ANO1, ANXA4, ANXA9, AOX1, APLN, APOL1, APOL2, APOL3, APOL4, AQP1, ARHGAP6, ARID3A, ARMCX1, ARRB1, ASAP3, ASPN, ATG16L2, ATL1, ATOH8, ATOSB, ATP13A2, ATP7A, ATP8A1,
BAHCC1, BATF2, BBC3, BCHE, BDKRB2, BEAN1, BMAL1, BMF, BOC, BRINP3, BTC, BUB1B-PAK6, C1QTNF1, C1QTNF2, C3, C3AR1, CA11, CA13, CACFD1, CACNA1G, CALB2, CALHM3, CAMK1D, CAMK2N1, CARD6,
CARMIL1, CASP1, CCDC69, CCDC80, CCL24, CCN4, CCN5, CCPG1, CD109, CD82, CD9, CDA, CDC42BPG, CDCP1, CDH15, CDH18, CDK18, CDK5R2, CDKN1A, CDKN1C, CDON, CEACAM1, CEACAM5, CEACAM6, CEACAM7,
CFH, CFHR1, CFHR2, CHN1, CISH, CLIP2, CLMN, CNIH3, COL16A1, COL17A1, CORO2A, CPNE5, CPNE7, CRABP2, CREB3L3, CREBRF, CRLF1, CRLF2, CRYAB, CSDC2, CSF2, CSF2RA, CSRNP3, CTNNBIP1, CTSB,
CTSS, CX3CL1, CYBRD1, CYP26B1, CYP4V2, CYRIA, DAAM2, DAB2, DCHS2, DCN, DDIT4L, DENND3, DES, DGAT2, DGKA, DHRS2, DIRAS1, DKK3, DLX3, DMBT1, DNAJC12, ECM1, EDN2, EFNA5, EIF4E3,
ELN, EMP1, EMP3, ENTPD8, EPB41L1, EPS8L1, ERBB4, ESM1, ETV1, FABP4, FAM110D, FAM167A, FAM43B, FAP, FBLN2, FCGR2A, FCHO1, FCMR, FCRLA, FGD3, FGF1, FGF14, FLRT2, FMN1, FOXS1,
FRK, FRMD4B, FSBP, FUCA1, GALNT12, GDF15, GDPD5, GGT1, GGT2P, GGT3P, GGTLC1, GGTLC2, GGTLC3, GIPR, GLI1, GM2A, GNG11, GNG2, GOLGA7B, GPER1, GPNMB, GPR162, GPR37L1, GPR55, GPR87,
GRAMD1C, GRIN3B, GSDMC, GSN, H2AC25, HDAC5, HEPH, HES1, HES2, HMCN2, HSD17B11, HSD3B7, HSPB7, HTR1D, HTRA1, ICA1, ID2, IFI44L, IFIT1, IFIT1B, IFIT2, IFIT3, IFITM10, IGFBP4, IGFBP7,
IGIP, IKZF2, IL11RA, IL15, IL1B, IL1RAP, IL24, IL6, INPP4B, IQCN, IQSEC2, ISLR2, ITGA11, ITGA6, ITGB2, ITGB5, ITGBL1, JAG2, JPH4, JUP, KCNE4, KCNF1, KCNK15, KCNN4, KDELR3,
KIAA1671, KLF13, KLF7, KLF9, KYNU, LAG3, LEMD1, LGALS9, LGALS9B, LGALS9C, LGR6, LIPH, LMBRD1, LOX, LPAR6, LRP1, LRRC71, LRRC75B, LSP1, LTBP2, LUM, MAF, MAML3, MANSC1, MARCHF2,
MCTP1, MEF2D, MEIS3, MEIS3P1, MEIS3P2, MFAP2, MGLL, MICAL2, MILR1, MINDY1, MMP19, MMP2, MN1, MR1, MRAS, MSTN, MT1X, MT2A, MX1, MX2, MYOM3, NAB2, NALCN, NAV1, NDRG1,
NDST3, NDST4, NEURL1B, NFAM1, NFE2, NGEF, NGF, NGFR, NMRK1, NOTUM, NOVA2, NOXA1, NPFFR1, NR1D1, NR3C2, NR4A2, NT5E, NTRK1, NYAP1, OAS1, OAS2, ODAPH, OLFML2A, OTOGL, OTUB2,
P3H2, PAK6, PAQR5, PCDH18, PCDH9, PCDHB10, PCDHB16, PCDHB7, PCDHB9, PCDHGA4, PCDHGB2, PCDHGC3, PCDHGC5, PDE7B, PDE9A, PDGFB, PEAR1, PGPEP1, PI16, PIERCE2, PIK3CG, PIK3IP1, PINK1, PLAC9, PLCD1,
PLCXD2, PLEKHA4, PLEKHG4, PLSCR4, PLXNB3, PODXL, POSTN, PPL, PPM1H, PRDM8, PROM2, PROS1, PROX1, PRPH, PRR15, PRR16, PRSS51, PSG1, PSG3, PSG4, PSG6, PSG7, PSG8, PSG9, PTGES,
PTGS1, PTPN22, PTPRH, RAB27B, RAB3D, RAB7B, RALGPS2, RAPGEF3, RAPGEF4, RARG, RASEF, RASGRP1, RASSF5, RHBDL2, RHOU, RIGI, RNASEL, RNF150, RNF152, RORC, RP1, RP1L1, RTN2, S100A4, S100A6,
SAMD9L, SASH1, SCARF1, SCN3A, SCN9A, SCX, SDC3, SDC4, SEC14L5, SECTM1, SELL, SEMA6B, SERPINA1, SERTAD4, SFXN3, SGSH, SH2D1B, SH3BGRL, SH3RF3, SH3TC1, SH3TC2, SHISAL1, SIGIRR, SIGLEC15, SLC12A6,
SLC14A1, SLC17A5, SLC17A7, SLC1A1, SLC26A11, SLC27A1, SLC2A14, SLC2A3, SLC2A5, SLC30A4, SLC34A3, SLC37A1, SLC43A2, SLC47A1, SLC47A2, SLC49A3, SLC6A6, SLCO1B1, SLCO1B3, SLCO1B7, SLITRK4, SLITRK6, SMAD7, SMIM14, SNAI1,
SNED1, SNPH, SOCS5, SOST, SPARC, SPP1, SPTB, SPTLC3, SQOR, SRCIN1, SSC5D, ST3GAL5, ST8SIA1, STAT6, STING1, STMN3, SYNJ2, SYNPO2, SYT1, TCAF2, TCAF2C, TCEA3, TCF4, TDRD7, TFEB,
TG, TGFA, TGFB1, THBS3, THRA, TIMP1, TIMP3, TJP3, TLE2, TLE6, TLR1, TLR3, TLR6, TM4SF1, TM4SF19, TMC6, TMC7, TMC8, TMCC3, TMEM132B, TMEM145, TMEM156, TMEM255A, TMEM255B, TMEM59L,
TMEM71, TMPRSS3, TNFAIP6, TNFRSF14, TNFSF15, TNNT1, TNS1, TNS2, TNS4, TRANK1, TRIML2, TRPM4, TRPV2, TSC22D3, TSPAN1, TSPAN32, UNC93B1, VAT1, WDR72, WFDC3, WNT6, WNT9A, XDH, YPEL2, ZDHHC23,
ZFYVE28, ZNF219, ZNF467, ZNF641
